ABCA5 (Homo sapiens): relations recorded in curated interaction databases

ABCA5 interacts with C3orf52 (BioGRID) [PMID 33961781]; CDK7 (BioGRID) [PMID 36042349]; CYP2E1 (BioGRID) [PMID 21988832]; MAPT (IntAct) [PMID 26402096]; NR4A1 (BioGRID) [PMID 21988832].